DNA-binding transcription repressor activity
Candida tropicalis MYA-3404, Gene Ontology annotations

A DNA-binding transcription factor activity that represses or decreases the transcription of specific gene sets.

Identifier: GO:0001217
Parent terms: is a DNA-binding transcription factor activity
Child terms with annotated genes: DNA-binding transcription repressor activity, RNA polymerase II-specific (2)
Aspect: molecular function
Evidence codes: IEA electronic annotation

Genes annotated directly: enables, IEA (6):
HAP43, NRG1, RFX1, RFX2, RME1, ZCF20

Further genes annotated to more specific terms (2):
ZCF21, ZCF8
